CHD2 CH12.LX mm9
Mus musculus, Enrichr library ENCODE TF ChIP-seq 2015

Set type: target genes near binding peaks of a transcription factor in ChIP experiments
Resource: http://genome.ucsc.edu/ENCODE/downloads.html

Genes (1999):
4930467K11Rik, Krr1, Mex3a, 6030458C11Rik, Maff, Trpv2, Sh3bgrl, Dnaaf2, 4930429F24Rik, Mbtps1, Mrps33, Get4, Elp4, Tango2, 3110021A11Rik, Mrps6, Pdia3, Pafah1b3, Dhrs11, Mx2, Trim3, Tomm34, Rmp24, Dpy19l4, Slc39a7,
Mir2861, Sirt7, Mtres1, Cdc37, Ccdc51, Plpp2, Mzf1, Donson, Ccdc126, Zbp1, Nup43, Mdp1, Scn3b, G2e3, Sft2d1, Htt, Slc68a1, Gm16023, Tapbp, Sars2, Stx2, Zfp91, Tceal9, Alg13, Uggt1,
Tmem230, Eed, Gm9776, Was, Pi4ka, Ptpa, Psmb8, Galnt1, Enoph1, 1110059E24Rik, Vma22, Pdcd11, Pogz, Atg3, Ccnb1, Smarcd2, Srp72, Ddx54, Sptlc1, Fam98c, Sun2, Alkbh7, Gm19710, Actr1b, Cnot3,
Ttc27, Limk2, Ankmy2, Ddit4l, Arhgap30, Prnp, Arfip2, Pigc, Zfp384, Vegfa, Psme3ip1, Bet1, Taf9, 2610020C07Rik, Dnpep, Dohh, Rpp38, Slc25a39, Clec2i, Tektip1, Nfkb1, Sart1, Nsl1, Jpx, Sdf2l1,
Zswim7, Msl3l2, Tinf2, Abi1, Ercc6l, Hacl2, Ankrd40, Lrrc51, Ubr2, Lrch4, 1700065D16Rik, Gmnn, Nxt1, Zfp414, Abcb7, Mir713, Ccp110, Snx27, Ptrh2, Eif2d, B330016D10Rik, Rwdd2a, Nrxn2, Zfp597, Creg1,
Cyb5r4, Alkbh3, Slc2a6, Arhgef9, Spata2l, Cox4i1, Sars1, Eif4a1, Chst14, Jtb, Tpx2, Lsm3, Atp6ap1, Chuk, Nup160, Ccnq, Gm4532, Rapgef6, App, Ywhae, Kcnab2, Slc39a6, Gm15760, Rfc1, Polr1b,
Zkscan3, Dnajc11, Snrnp70, Dnajc2, Taf1, Tpst2, Rbm14, 1700018L02Rik, Cyren, Zfp54, Dcun1d3, A530088E08Rik, Abcf2, Isoc2a, Snrnp40, Pigq, Dxo, Tgfbrap1, Map2k2, Tdg, Polr3b, Cdc25c, Adhfe1, Galk2, Tcam1,
Pet100, Mpv17, Pmpcb, Selplg, Ifi30, Mettl23, Hmgb1, Phyh, Mospd1, G6pc3, Cdk5rap1, Rps3a1, Gm4013, Cox14, Nudt6, Exoc7, Thoc1, BC028528, Pigyl, C030037D09Rik, Glipr2, Hhex, Capsl, Zfp420, Fars2,
H2-K1, Nop9, Ebi3, Mybph, D030028A08Rik, Commd7, Mllt3, Rgs9, Traf1, Cenpb, 5430402O13Rik, Pdzd11, Tmx2, Hspd1, Rad51, Bclaf1, Cd53, Nup188, Sp4, Lsp1, Stip1, Mob3c, B3gnt2, Rps19, Cep85,
Gpn2, Capn1, Psma6, Mrps24, Dop1a, Arhgap33, Morn2, Tmem256, Csf1, Camkk1, Mipol1, Mccc1, Thap3, Anks1, Zfp40, Hilpda, Zfp799, Nol6, Rps19bp1, Hyal1, Fam174c, Erc1, Spryd4, Krit1, Armc5,
Rex1bd, Hlf, Zfp1005, Nmnat1, Mvb12b, Lman2, Gm20756, Mageh1, Sp2, Rad54l, Lrrc36, Diaph3, Lgals1, Bola3, Rabgap1, Hif1a, Cad, Sertad3, Man2b1, Emg1, Ndufaf2, Ruvbl1, Lysmd4, Ndrg4, Catsper2,
Id3, Mettl8, Gpatch3, B3glct, Rnf8, Cnot6, Nanp, Tubgcp6, Mcu, Scyl1, Zfp369, Cabin1, Cpsf2, Jarid2, Tcf25, Slc25a36, Ercc6l2, Uevld, Mylip, Abl2, Polr2i, Elavl1, Cyth4, Arpc2, Prpf8,
Gm13752, Psma5, Wdr53, Spc25, Slc9d1, Sirpa, Myo1g, Dguok, Yae1d1, H2-T23, Cstb, Cd68, Pdxk-ps, Nutm2, Scfd1, Rnf20, H2-Q9, Sun1, Snd1, Twf2, Cep68, Tmem222, Camk2g, Snrnp25, Mettl3,
Zfp276, Hpcal4, Ddx5, Fam185a, Pdia6, Hnrnpc, Puf60, Gnb2, Yipf5, Pef1, Rft1, Snhg9, Tmem63b, Nr3c1, Aak1, Slbp, Suclg2, Mrps27, Cd24a, Eif2s2, Pisd-ps1, Hnrnpll, Ip6k3, Ndufv1, Soat1,
Tmem158, Gdi2, Mrpl27, Dennd1c, Gm5141, Entr1, Gstp1, Arel1, Tspan15, Tab1, Patl1, Polr1has, Napsa, Psat1, Ms4a1, Ccne1, Araf, Klf5, Arf3, Cdc14a, Tm7sf2, Copb2, Orc6, Chaf1a, Mob1a,
4933408J17Rik, Spryd3, Trmt44, Bloc1s6, Idh2, Tmem39b, Mark3, Atp5pf, Uprt, Luc7l, Slc7a7, Commd10, Rgs14, Wiz, Prrc1, Ncdn, Blzf1, Map7d1, Nhp2, Pfn4, Tvp23a, Cdkn1a, Herc2, Zfp617, Rufy2,
Bnip2, Tsc2, Fdx2, Ubap1, Tkt, Acyp1, Ube3b, Fignl1, Dap3, Rtn4, Sh3tc1, Cd320, Esyt2, Kansl2, Cdc23, P3r3urf, Hdac8, Susd2, Trim24, Furin, Usp40, Ppih, Nfx1, Marchf7, 5430416N02Rik,
Rnf149, Crip1, Max, Ppp2r5d, Slc35a4, H2bc15, Cops7b, Strip2, Hsd17b8, Nicn1, Ciao3, Nr6a1, Cth, Zfp566, Pikfyve, Platr4, Gpx4, Tmem33, Bid, Mturn, Actn1, Mageb3, Foxred1, Ncoa4, Sod2,
Atp5mk, Mast1, Prpf40b, Fam204a, Tpra1, Mrps12, Pih1d1, Pigb, Ctnnbl1, Rpl4, H2aj, Klhdc3, Hbegf, Slc29a1, Cntnap1, AW046200, Tshz1, Nsun3, Ccl25, Cep83os, Pcx, Hdlbp, Fsip1, Mettl9, Ncapg,
Fdx1, Gngt2, Tmem101, Zbtb17, Slc38a10, Rwdd3, Mon1a, Kctd7, Trip13, Tbc1d22b, Map4k1, Wdr90, Zfp869, Prkag2, Gclc, Wdr26, Pkn1, Gtf2h1, Pdp2, Snx6, Aspm, Slc66a2, Smc4, Zfp120, Slc7a6,
Sf3b4, Spr, 4930512B01Rik, Bnip3l, Ccdc59, Adat1, Slirp, Dnaaf8, Atl2, Kcnc3, Larp7, Skic2, Enpp5, Gm10033, Psenen, Zfp870, Mcfd2, Mrpl37, Atf6b, Tap1, Hspa4l, Tmem38a, Yeats2, Tnfaip8l1, Btrc,
Zfp808, Atp5f1e, Dcun1d2, Prkab1, Dpysl2, Luc7l2, Atp5me, Rpa3, Cstf2t, Map2k3os, Haghl, Zswim3, Acly, Sdha, Ripor1, Sel1l, Scly, Cd99l2, Dbr1, Rac1, Rbm8a, 3110009E18Rik, Blmh, Setdb2, Mad1l1,
Tet3, Igbp1, Elp6, Grsf1, Mbip, Spg11, Edrf1, Otud7b, Atg4a, Dnajc13, Golga3, Rab4b, Pex6, Taco1, Lrfn4, Zfp68, Dpp9, Selenof, Actl6b, Mif4gd, Slc14a1, Lin7c, Zfp786, Ing4, Ogg1,
Mki67, Gtf2h2, 9530051G07Rik, Ciao1, Gng12, Bpnt2, H2bc18, Glt8d1, Marchf3, Slc30a6, Tbck, Tlcd1, Rab3gap2, Smarca4, Eola1, Ghr, Phf1, Parg, BC051628, Zfp935, Ankrd33b, Tmem106b, Pkig, Ncbp2, Sfrp2,
Ttf2, Supt3, Calr3, Brf2, Huwe1, Birc5, Slain2, Bcor, Kbtbd3, H2ac8, Snx29, Sec31a, Kat6a, Pom121, Pisd-ps2, Clcnka, Reps2, Atp5pd, Ppdpf, Map2k7, Pank3, Zfp212, Washc1, C1qbp, Rpl8,
Vps51, Mcoln2, Elk4, Cox7b, Gpr180, Zfp455, 4930506C21Rik, Zfp213, Taf5l, Tmem143, Slc38a12, Tcerg1, Abca8b, Hdhd2, Actr2, Atp9b, Agpat1, Rmi2, Pqbp1, Rab1b, Zfp809, Plk2, Mrpl58, Natd1, Zfp24,
4933433G15Rik, Ttc1, Fam50b, Mtrr, Denr, Fbxo9, Dcaf17, Usp5, Kank3, Ppwd1, Acox1, Coa8, Ndufa1, Acot13, Malsu1, Slf2, Fam50a, Srr, Kctd21, Trim56, Blm, Rps21, Pip4p2, Vps52, Mtpap,
Cbx8, BC003331, Smc1a, Cebpb, Tmem107, Nop16, Rpl22l1, Terf1, Ercc8, Dr1, Mrps7, Nme3, Rps5, Cyb5b, Ring1, AW209491, Cenpa, Med24, Eps15, Large2, Med1, Gsr, Anxa11, Dlg1, Zfp410,
Cep128, Ldlrad4, Rabggta, Wdr43, Mocs1, Gpx1, Tarbp2, Gm20324, Faap24, 2310010J17Rik, Noc4l, Spdl1, Tbp, Virma, BC035044, Shmt1, Fra10ac1, Hnrnph1, Zfand2a, Lars1, Maml3, Ints1, Engase, Mepce, Paip2b,
Palb2, Hddc3, Fxyd5, Neu1, H2-Oa, Ssrp1, Xrn2, Zbtb49, Rnf34, Syvn1, Ube2c, Os9, Uap1l1, Herc1, Scap, Mga, Nsdhl, Mospd3, Zfp398, Cep41, Leng8, Ifrd1, Zdhhc24, Lgalsl, Plin3,
P3h1, Mon1b, Ptpn9, T2, Acsl3, Atg16l1, Kifc5b, Csnk2b, Tdg-ps2, Tgif2, Reck, Asap3, Cpsf7, Cenatac, Cd2ap, Vangl2, Kif5a, Gm14634, Foxo1, Zfp526, Tspan2os, Mtmr14, Exosc10, Cib1, Oip5,
Arhgap12, Rps15, Zfc3h1, AA543186, Zfhx2, Nin, Nfe2l1, Ppib, Psmd5, Mir5133, Abi3, Zdhhc16, Mier2, Yars1, Klhl21, BC029722, Gys1, Rpl31, Dtx3l, Smox, Wdr5b, Cnnm2, 4833417C18Rik, Zfp952, Rfesd,
Naga, Dhx16, Zfp882, Cep152, Kif20a, Rasgrp4, Dpysl5, Hk2, Ppcdc, Pold3, Aimp2, Dpy19l3, Zfp397, Rpl23a, Supt7l, Zfp709, Nr4a1, Hgh1, Alg12, Bacc1, Zfp229, Ngrn, Gbf1, Impact, Apbb3,
Cnot8, Ddx24, Wdr44, Ankra2, Ptpmt1, Ccnt1, Rab10os, Zfp971, Slc30a1, Zfp472, Snupn, Mfn2, Stk38, Guf1, Ptpn23, BC023829, Psmg1, Clcc1, Eef1b2, Rnf166, Snapc5, Dqx1, Slc46a3, Bora, Gtf2a2,
Jdp2, Cryzl1, Zcchc2, Slc11a2, Pcca, Wipi1, Spib, Tab2, Ankrd37, Lrp11, Etv6, Tmem45a, Dlst, Mterf3, Adipor1, Wdr75, Mr1, Dnajc28, Cyp2u1, Mapk11, Pfdn1, Kmt5a, Pla2g15, Smg8, Sapcd2,
Pias1, Mir568, Eif4g1, Coa6, Hemk1, Mettl25, Ergic1, Blvra, Samm50, Zfp691, Rbm4, R3hcc1l, Itpripl1, Tom1, Tcirg1, Csf2rb, Usp44, Dnajc30, Septin7, Hps1, Zfp783, Tgfbr3, Tcof1, Nudcd2, Gga1,
4833439L19Rik, Mpst, Ndufaf8, Dlx4os, Ift46, Samd8, Chlsn, Milr1, Lztr1, Mfn1, Kdm5a, Tacc3, ADSS, Yif1b, Qdpr, Ppard, Mmab, Zfp563, Parpbp, Lims1, Serf2, Kif24, Susd6, Prps1l3, Ndrg1,
Rab8b, Irf4, H2-Q7, Chchd2l2, Cpt1a, Prdx1, Gfus, Kctd5, Taf11, Sephs2, Incenp, Secisbp2, Tasp1, Fancf, Rev3l, Slc25a20, Gm6787, Dedd, Aldh7a1, Haus5, Isoc2b, Setdb1, Coq7, Sec24c, Pofut4,
Mt2, Mdc1, Lcmt1, Sap30bp, Serhl, Desi2, Altre, Tuba1c, Arf4, Scyl2, Atf2, Exoc4, Rbm6, Smarcc1, Dctn2, Chtf18, Ercc1, Ccdc71, Naa20, Rnf181, Pcyt1a, Ninl, Kdm5b, Pigo, Ccdc71l,
Rab11b, Mir707, Jak3, Crebl2, Smpd5, Vezt, Timm50, Tesk2, Vps9d1, Fcho1, Msh5, Xpnpep1, Pigk, Zfp771, Ralb, Glo1, Lrrc32, Tmco1, Opa1, Eif2b2, Dync1li2, Snap47, Ctu2, Icmt, Fmnl3,
Arpp19, Zfp959, Ctdsp2, Clcn7, Bnip1, Zfp763, Hk1os, Mrtfa, Nolc1, Spag4, Scfd2, Brf1, Herpud2, Mmachc, Tyw3, Sharpin, Ccar2, Nars1, Mrpl47, Fasn, Cebpzos, Nfkbib, Lpar2, Sf3a2, Kif22,
Cfap61, Gpr162, Ptgs2, Kat8, Mul1, 9430038I01Rik, Adam10, Mrpl10, Relch, Czib, Fam168a, Cxxc5, Gm14325, Tmem44, Phpt1, Tmem116, Ywhag, Slc43a2, Hif1an, Ccnb2, Ankrd27, Acy1, Dctpp1, Tcp1, Mthfd1,
Cntrl, Sar1b, Slc39a8, AW146154, Mrpl2, Ggct, Tmem234, Kdm6a, Zfp277, Zfp280c, Cgn, Prkn, Atp2a3, Aacs, Hikeshi, Iqcb1, Nxpe3, Gm10778, Acbd3, Pan2, Btaf1, Kat5, Aamp, Psmg3, Pkd1,
Nckap5l, Myadml2, Pcmtd1, Cebpz, Cenpl, Prkab2, Mesd, Snx14, Cd2bp2, Eaf2, Nop56, Rprd1b, Ckap2l, Dnaaf4, Nup88, Mavs, Cops3, Inka2, Dvl2, Copa, Pcsk7, Gtf2ird2, 2810408I11Rik, Prpf38b, Cep350,
Ogfod2, Trib3, Bmal1, Matn2, Aup1, Jakmip2, Rps2, Zbtb43, Mirt1, Snord19, Mief1, Scrn3, Tchp, Xpo4, Pex3, Pot1a, Ankrd13c, Cep131, Gpaa1, 9930012K11Rik, Camp, Dbt, H2bc8, Dnajc27, Sumo3,
Polg2, Clstn3, Nudt16l1, H2-DMb1, Poc1a, Polr1h, Sass6, Kcnq1ot1, Krtcap2, Atf3, Cmtm3, Gzma, Cct8, Ulk1, Rabl3, Fbxo38, Zfp964, Supt16, Tecpr1, Slc5a3, Skp2, Tnip2, Agps, Eef1a1, Atp6v0a1,
Zfp580, Tspan14, Dido1, Pip4p1, Anks3, Myh14, Pgm3, Gm38431, Mtr, Odf2, Phtf1os, Atad2, Ubxn11, G3bp1, Psmf1, Gm14023, Tbccd1, Lamtor1, Gm17801, Map3k7, Slc25a1, Letm2, Fcf1, BC004004, Ddx51,
Gzf1, Psme1, Dusp12, Ccnk, Stx12, Orc2, Zfp157, Mettl15, Ptcd3, Josd2, Fmr1os, Arvcf, Trmu, Znhit3, Atf1, Homez, Fam219b, A430033K04Rik, Faf2, Kat2b, Fam228b, Surf2, BC049762, Zfp865, 2810029C07Rik,
Gm11627, Bag5, N4bp3, Dusp19, Rps6kc1, Exoc1, Dhcr24, N4bp2l2, 1700030K09Rik, Ero1b, Npm3, Recql5, Hccs, Spata33, Trappc13, Pafah1b1, Mink1, Tpp1, Fam241a, Terf2ip, Dolk, Mdh2, Thap4, Ticrr, Nudt5,
4933439K11Rik, Zfp322a, Ccdc62, Capn5, Tfrc, Abcb8, Snrnp200, Efr3a, Apcs, Rnf216, Zfp764l1, Septin6, Gm4890, Tpgs1, Grk5, Strip1, Naa15, Slc2a1, Tdp2, Taf8, Hnrnpul2, Kif4, Eef1akmt1, Mapk1ip1l, Slc26a2,
Srbd1, Ralbp1, Pdcd1, Lactb2, Ap1g1, Pdk1, Nostrin, Golga2, U05342, 9330151L19Rik, Ociad1, Lzts3, Dcaf4, Bcap31, 3300002I08Rik, Rc3h2, Bclaf3, Smug1, Plgrkt, Enkd1, Tbc1d19, Gfm1, Ndufs8, Septin2, Dhx36,
Anapc5, Arl6ip1, Mrps17, Ecsit, Rsbn1, Epb41l2, Marchf2, Ube2e1, 9030404E10Rik, Cmtm8, Rpn2, Ypel4, Cttnbp2nl, Mrpl28, Sumf2, Trp53, Rpl24, Mettl25b, Fgfr3, AU040320, Crbn, Rad51c, Snapc4, Rfwd3, Pycr2,
Olfml3, Cndp2, Far1, Klhl14, Spcs2, Csrp1, Phykpl, Hpf1, Rhog, Glul, 2610037D02Rik, F11r, Dot1l, Luc7l3, Wdhd1, H2-Q6, Mad2l1bp, Kbtbd4, Thada, Utp14b, 1700066B17Rik, Lta, Plin5, Plekha4, Enpp4,
Htra2, Rab10, Rbks, Plcg1, Pals1, Foxh1, Dapk3, Wdr59, Psmd4, Yipf4, 4933405D12Rik, Nr2c1, Cic, Slc25a53, Sult5a1, Eif4a3, Epop, Gpn1, H2-Aa, Mbd1, Pcm1, Arid2, Ppfibp1, Klhl25, Slc30a9, Rsl24d1,
Rtf2, Necab2, Gm15850, Psma2, Arih2, Nprl3, Cfap184, Tmem94, Thrb, Tlr12, Hcfc1r1, Lmbr1l, Ino80, Ythdf3, Scamp5, Spag7, Alkbh3os1, Ubxn7, Bcar3, Ctnnb1, Sort1, Dtna, Pitpnm1, Dnal4, Ubn1,
Gemin7, Sf3b1, Tbc1d23, Paxbp1, Map3k11, Gm6793, Zbtb48, D16Ertd472e, Mcm6, Lasp1, Klf10, Zfp148, 1700102H20Rik, Upf3b, Ggn, Alg5, Ubxn6, Ewsr1, Tmbim6, Nek2, B4galt3, Pex5, Brd9, Iffo1, Usp32,
Pin1, Cep57, Kat2a, Il17ra, Socs2, Lmf1, Cdk5rap3, Manf, Nudt21, Snord58b, Zfp282, Ptpn6, Chek2, 4931440P22Rik, Zfp335, Arhgap19, Cldn25, Il2rg, Mak16, Dio1, Oga, Lrif1, Zfp579, Slc9b2, Ralgps2,
Fosl1, Nthl1, Thoc5, Prim1, Slc37a2, Thtpa, Ddx3x, Abtb3, Haus4, Fcgr4, Ap4s1, Myl12b, Lpin2, Tex9, D930048N14Rik, Setd7, Nde1, Gprc5a, Cdc20, Eif1, Poc5, Nt5c3, Hira, Repin1, Ciz1,
Zfp692, Akap8l, Meak7, Rnf215, Cirsr, Uqcc2, Arnt, Ddhd2, Nans, Gin1, Timm10b, Znhit6, D330041H03Rik, Tmem183a, Pgls, Sfxn5, Tmem242, Maf1, Gm5475, Haus2, Dusp22, Slamf9, Sema4d, Zdhhc7, Ccdc138,
Pabir2, Bub3, 4732416N19Rik, Bag1, Sntb2, Rbm18, Bcorl1, Gemin6, Cisd2, Tmem64, Mnmip1, Crtc1, Rinl, Clspn, Casp3, Smpd1, Mbtd1, Rpl36, Hmgn2, Fmn2, Timm13, Coprs, Bltp3a, Ormdl3, Cdca7l,
Nol9, AA987161, Zbtb3, Pmpca, Exosc1, Shprh, Msl3, Mrps10, Ddb1, Afap1l1, Pmf1, Lin9, Gtf2a1, Pisd-ps3, Sh3bgrl3, Diablo, Arhgdig, Il12rb1, Purb, Afg1l, Abcf3, Atp6ap2, Aplp2, Crip2, Smarcad1,
Traip, Cox11, Cmtr1, Memo1, Adar, Ppp2r2a, Zfp133-ps, Smim11, Rpl6, Phf11b, Aars2, Rfx1, Tbc1d21, Prkd2, Tyw5, Immt, Rmdn3, Exo5, Pdcd5, Cfdp1, Ulk2, Mir1953, Farp2, Edc4, Eif3i,
Ascc2, Jmjd8, Gabbr1, Shpk, Uqcc5, Slc75a1, Tecr, Dcaf15, Pdgfa, 1810014B01Rik, Sash3, Irf2bp1, Insr, Rpusd3, Drg2, St7l, Cand2, Ccdc97, Bod1l, Tsen2, Mtfr2, 1700007L15Rik, Wdr73, Timm23, Abhd8,
Smg6, Mrps30, Zfp119a, Ifrd2, Rnf24, Mrpl12, Mrpl34, Col5a3, Ankrd12, Zbtb12, Net1, Dffa, Pex7, Atxn1l, Arrdc2, Asxl1, Ndst2, Ofd1, Tbcb, Ssbp4, Ormdl1, AW549877, Cdca2, 1700123M08Rik, Ccnh,
Cenpw, Lyar, Mns1, Edf1, Hspa9, Cbarp, Rnf103, Ankib1, Srebf1, Add1, Rnft2, Ilf3, Ank3, Gm16576, Akap8, Pcif1, Nasp, Ccdc112, Phc3, Ankrd39, Raver1, Pde12, Calm3, Erp27, AU022252, H2-Ab1,
Zfp512, Irak2, Zfp382, E230016M11Rik, Dennd2d, Ccdc61, Eif2b4, Prpf4, Chchd1, B230319C09Rik, Pgam5, Zfp523, H2-Ob, Cdc37l1, Tma16, C920021L13Rik, Cript, Rps27l, Serpinb9, H2-Q4, Gm10433, Sh2d2a, Cd79a, Cep63, Bhlha15,
Cks1b, Ly96, Anp32e, Mat2a, Ankrd55, Zfp263, Mafk, Rbmx2, Foxp2, H2-Q8, Utp15, Ilkap, Idh1, Gm14137, Rbmx, Hyal2, 2210408I21Rik, Usp19, Snapc2, Rsrc2, Cfap44, Ccndbp1, Eef1akmt2, Inava, Vamp1,
Asb7, Anxa6, Trmt6, Lyrm7, Pdss1, Bcl3, Fadd, Ankrd50, Septin10, Gm14379, Kars1, Trim28, Bpi, Enc1, Slc35b4, Cfap70, Spsb3, Nup37, Nsmce1, 6330549D23Rik, H2-T24, Gabpb2, Trafd1, Mllt1, Slc25a44,
Chmp1a, Gapvd1, Irf2bpl, Wbp2, Txlng, Snx9, Trim65, Zfp593, Mid1ip1, Slc35a5, Arl13b, Stard3nl, Gdpd5, Nr2f6, Cdc5l, Septin8, Cfap43, Las1l, Susd3, Utp3, Spats2, Ndufs1, Ppp4r3a, Armc8, Tanc2,
Tsacc, Nr2c2ap, Umad1, Dynlrb1, Ddx50, Mapk6, Mapk1, Ckap2, Rad54b, Sdc4, Rgs16, Gle1, Coxfa4l2, Mrps14, Ythdf2, Zfp160, Pcyt2, Pnpo, Casp8ap2, Tspyl4, Diaph1, Prkcsh, Nid2, Rad23a, Ubac2,
4930478L05Rik, Fbxo47, Slc25a23, Myh11, Skap2, Bst2, Selenos, Hltf, Nup62, H2-Eb1, Tmub2, Ndufb2, AI467606, Ppil2, Elk1, Cdca8, Slc10a3, Zfp62, Mtg2, Sra1, BC031361, Alkbh1, Pggt1b, Recql4, Mea1,
Ppil3, 1810024B03Rik, Dnaaf3, Zmym2, Ccdc66, Rabep1, Kantr, Asph, Cd151, Naa35, Trim68, Tefm, Atf7, Pgghg, Kpnb1, Pradc1, Ift140, Gtse1, Ccz1, Pigbos1, Prkaca, Timm10, Mysm1, Gar1, Birc6,
Ndufab1, Acadvl, Coil, Usp15, 2810013P06Rik, Maip1, Adprh, Whr1, Tpbgl, Dda1, Tatdn3, Zfand4, Snx32, Gm17769, Thrap3, Card11, Chfr, Ppig, Rin2, Copg2, Itch, Cmss1, Ap2a2, Crk, Kif18b,
Rsl1d1, Porcn, Armcx3, Lgmn, Ube4b, Mvb12a, Cyb5r1, Rassf7, Eogt, Pdpk1, Arcn1, Hnrnpa3, Cish, Cdk9, Zfp846, Bmp1, Grcc10, Spdyaos, Ccdc134, Il17c, Washc4, Csnk2a1, Polr3h, 1110020A21Rik, AI463170,
Zbtb9, Mcm10, Txndc16, Nipal3, Rad51b, Mapk14, Wdr62, Gm20605, Tcf19, C030016D13Rik, Afg3l2, Sbno1, Zfp871, Dgcr2, Smarcd1, Hnrnpr, Tmem245, Scrib, Hvcn1, Plcb2, Thap7, Nap1l2, Txnip, Bscl2, Dclre1b,
Pdp1, Suds3, Sugp1, Ppp1r15a, Inpp5f, Psmc2, D030047H15Rik, Rhob, Tap2, Rbm39, Itpr3, Snn, Pdf, Dele1, Mrps18a, Ttll9, Gpsm3, Zmiz1, Nudt16, Tyk2, Thoc2, Kbtbd7, Tppp, Rbm15, Tbc1d22a,
Igf2r, Ncbp2as2, Chchd5, Mcts1, Tfeb, 4930404I05Rik, Cand1, Atg16l2, Tubgcp5, Etnk2, Gcsh, Mlh1, Ggt7, Mmaa, Polb, Kif2c, Fkbp8, Anapc16, 4930579K19Rik, Morn1, Stard6, Qsox2, Zcchc8, Nol7, Anxa5,
1700003G18Rik, Stard7, Ube2w, Lppos, Zfp637, Xrcc6, Fam161b, Commd9, Mrps28, Zmynd12, Capza1, Ulk3, Ahsa2, Pigt, Ss18l2, Morc3, Moap1, H2az2, Nedd9, Ncstn, Ier3, Mtch1, Invs, Ccdc22, Mrpl44,
Zfp428, 5730455P16Rik, Fbxw9, Tmem88, Echdc3, Wbp1, Zc3h18, Zscan22, Ciapin1, Prrt2, Ppp1r37, I730030J21Rik, Nf1, Prr14l, Sirt1, Hdac11, Nup155, Rab3a, Il6st, Psmb2, Ccdc127, Specc1, Gpatch4, Msrb1, Pura,
Mvp, Slc20a1, Ect2, H2ac4, Bmp8a, Ddx39a, Cyp4f41-ps, Dusp16, Ubl3, Ndufa2, AI507597, Zfp128, Pabpn1, Nfkbiz, Dpp3, Psmc3, Etaa1, Mecp2, Epha4, Atp2a2, Aars1, Tulp3
